# symptoms

Organism: Homo sapiens
Source: Harmonizome dataset GeneRIF Biological Term Annotations
Set type: biological term
Association: gene-biological term associations from literature-supported statements describing functions of genes
Measurement: association by literature curation

Genes (508):
ABCB1 ABCB4 ABCC6 ABCD1 ABO ACE ACOX1 ACTA1 ADAM12 ADAMTS13 ADCY7 ADCYAP1 ADCYAP1R1 ADGRB3 ADH1B ADH4 ADIPOQ ADNP ADRA2A ADRB1 ADRB2 ADSL AGL AGT AGTR2
AHI1 AIRE AKR1C3 ALAD ALOX12 ALOX15B ALOX5 AMBP AMHR2 ANKK1 APC APOE APP APTX AR ARHGEF9 ATP1A2 ATP1B1 ATP7A ATP7B ATXN3 ATXN8OS AVP AVPR1A AVPR2
AZU1 B2M BCL9 BDNF BEST1 BMX BRCA1 BRCA2 BST1 BTBD9 C3 C4A C9orf72 CACNA1A CACNA1H CAMKK2 CARD8 CCL17 CCL18 CCL2 CCL27 CCL5 CCNA1 CCR2 CD14
CD209 CD36 CDH1 CDHR1 CDKL5 CEL CEP290 CFTR CHI3L1 CHM CHRM1 CHRM2 CHRNA7 CILP CKM CLDN19 CLN3 CLOCK CLU CNR1 CNTNAP2 COL18A1 COL1A1 COL2A1 COMT
COQ2 CRHBP CRHR1 CRHR2 CRP CSF3 CXCL12 CXCL8 CYBB CYP17A1 CYP19A1 CYP1B1 CYP2A6 CYP2C19 CYP2D6 CYP3A4 DAO DAOA DBH DGUOK DIPK2A DIPK2B DISC1 DLGAP3 DMPK
DPAGT1 DRD1 DRD2 DRD3 DRD4 DTNBP1 ECEL1 EDA EDN1 EFNA5 ELN EMD EN1 ERCC1 ERCC4 ERVFRD-1 ERVW-1 ESR1 ESR2 EXOSC10 F10 F12 F3 F7 F8
FA2H FABP3 FANCC FASN FBLN5 FECH FGF16 FKBP4 FKBP5 FKRP FLCN FMR1 FOLH1 FOS FOXC2 FOXG1 FOXL2 FSHR FTO FXN G6PC3 GAA GABRA2 GBA1 GBE1
GCH1 GFAP GH1 GHRL GJA1 GJB1 GJB2 GJC2 GLI3 GNAQ GNAS GNB3 GP1BA GP1BB GP9 GPBAR1 GPT GRIK2 GRIN1 GRIN2B GRM3 GRM5 GRN GSK3B GSTM1
GSTP1 GTF2H4 GTPBP3 GYG1 HAX1 HBA1 HBB HBG2 HCN4 HCRT HECW1 HFE HIF1A HLA-B HLA-DRB1 HMGB1 HMOX1 HNF1A HOMER1 HRH3 HSD17B10 HTR1A HTR1B HTR2A HTR2C
HTR3A HTR3C HTR5A HTT ICAM1 IDO1 IFN1@ IFNAR1 IFNG IFNL3 IGES IGF1 IGFBP1 IGFBP3 IKZF3 IL10 IL12A IL12B IL13 IL17A IL18BP IL1B IL4 IL6 IL9
IMPG2 INHA IRAK4 IRF1 ITGA2 ITGA2B ITGB3 KCNA2 KCNH2 KCNK18 KCNQ1 KCNQ1OT1 KCNRG KCNS1 KCNT1 KDM4C KIT KRIT1 KRT16 KRT6A LCT LEP LEPQTL1 LGI1 LINC02694
LMNA LMNB1 LPIN1 LPIN2 LPIN3 LRRK2 LTA4H LTBP1 MAOA MAOB MAP2K7 MAPK1 MAPT MASP2 MECP2 MEFV MICA MIF MIR134 MIR137 MIR181B1 MIR200C MMP2 MPZ MSR1
MT-TL1 MTHFR MTM1 MTNR1A MVK MYD88 MYOC MYOZ2 NAIP NDUFS4 NEFH NEWENTRY NF1 NGF NGFR NKX2-1 NLGN4X NLRP3 NOD2 NOS3 NOTCH3 NOTCH4 NPHP1 NPPB NPSR1
NPY NPY2R NQO1 NR3C1 NR3C2 NR5A1 NRG1 NRG3 NTF3 NTRK2 NTRK3 NTS OLIG2 OPA1 OPRK1 OPRL1 OPRM1 ORC3 ORMDL3 OXCT1 OXT OXTR P2RX7 PAPPA PCBD1
PCDH19 PDE4B PDE5A PDHA1 PDSS1 PDX1 PGC PGR PINK1 PITX2 PITX3 PKP2 PLAT PLAUR PLCB1 PMP22 PNMT POLG POMC PON1 PPARGC1A PPOX PQBP1 PRKN PRL
PRND PRNP PSEN1 PSEN2 PTGDR2 PTGDS PTH1R PTX3 PYGL RAI1 RASSF10 RB1 RECQL4 REEP1 REEP2 RGS2 RGS4 RGS5 RNASE3 RPH3A RYR1 S100A12 S100B SCN10A SCN11A
SCN1A SCN9A SCNN1A SCNN1B SDHD SECISBP2 SELE SELP SERPINA1 SERPINE1 SERPING1 SETX SFN SGCE SHANK3 SI SLC16A2 SLC1A1 SLC1A3 SLC22A1 SLC22A2 SLC25A1 SLC30A1 SLC30A4 SLC30A6
SLC31A1 SLC47A1 SLC6A12 SLC6A3 SLC6A4 SLC6A8 SLC9A9 SMN2 SNAI2 SNCA SOD1 SOD2 SP1 SP3 SP4 SPAST SPP1 SRD5A1 SRD5A2 STAT6 STMN1 STS SULT4A1 TAC1 TAC3
TACR1 TARDBP TBC1D24 TBX21 TBXA2R TBXAS1 TCOF1 TEF TF TFF2 TFRC TGFB1 THAP1 THBS1 THRA TIMP2 TLR2 TLR4 TLR9 TMEM245 TNF TNFRSF13B TNFRSF1A TNNI3 TNNT2
TOMM40 TOR1A TPH1 TPH2 TPI1 TPM2 TPM3 TRPV1 TRPV4 TSC1 TSC2 TSC22D3 TSPO TTC3 TTR UCHL1 UGT1A8 UGT1A9 UGT2B7 VCAM1 VDR VEGFA VHL VWF WAS
WFS1 WT1 WWOX XPA XPC XPNPEP2 ZEB1 ZEB2
